CPNE5 (Homo sapiens): relations recorded in curated interaction databases

CPNE5 interacts with ANKRD52 (IntAct/BioGRID) [PMID 28514442, 33961781]; BICD2 (IntAct/BioGRID) [PMID 28514442, 33961781]; CHD4 (IntAct/BioGRID) [PMID 28514442, 33961781]; CIT (BioGRID) [PMID 31586073]; CLINT1 (BioGRID) [PMID 33961781]; CPNE9 (BioGRID) [PMID 33961781]; DHRS7 (IntAct/BioGRID) [PMID 28514442, 33961781]; DSCAM (IntAct) [PMID 35914814]; DSCC1 (IntAct/BioGRID) [PMID 28514442, 33961781]; DTNB (IntAct/BioGRID) [PMID 28514442, 33961781]; FAM114A2 (IntAct/BioGRID) [PMID 28514442, 33961781]; FSBP (BioGRID) [PMID 28514442, 33961781]; GATAD2A (IntAct/BioGRID) [PMID 28514442]; GATAD2B (IntAct/BioGRID) [PMID 28514442, 33961781]; GEMIN5 (IntAct/BioGRID) [PMID 28514442, 33961781]; HIF1A (BIND) [PMID 15780936]; MBD3 (IntAct/BioGRID) [PMID 28514442]; MBNL3 (IntAct/BioGRID) [PMID 28514442, 33961781]; MTA1 (IntAct/BioGRID) [PMID 28514442, 33961781]; MTA2 (IntAct/BioGRID) [PMID 28514442, 33961781]; MYC (BIND) [PMID 15780936]; NAPG (IntAct/BioGRID) [PMID 28514442, 33961781]; NCK1 (IntAct/BioGRID) [PMID 28514442, 33961781]; NCK2 (IntAct/BioGRID) [PMID 28514442]; NPC1 (BioGRID) [PMID 33144569].
CPNE5 interacts with PIAS2 (BIND) [PMID 15780936]; RABEP2 (IntAct/BioGRID) [PMID 28514442, 33961781]; RABGEF1 (IntAct/BioGRID) [PMID 28514442, 33961781]; RAD21 (IntAct/BioGRID) [PMID 28514442, 33961781]; RAD54B (IntAct/BioGRID) [PMID 28514442, 33961781]; RNF6 (BioGRID) [PMID 33961781]; SAE1 (BioGRID) [PMID 33961781]; SATB2 (IntAct/BioGRID) [PMID 28514442]; SNTB2 (IntAct/BioGRID) [PMID 28514442, 33961781]; SNX9 (IntAct/BioGRID) [PMID 28514442, 33961781]; SP1 (BIND) [PMID 15780936]; SPDL1 (BioGRID) [PMID 30258100]; TP53 (BIND) [PMID 15574328]; UBA2 (IntAct/BioGRID) [PMID 28514442, 33961781]; UBR4 (IntAct/BioGRID) [PMID 28514442]; UROD (IntAct/BioGRID) [PMID 28514442, 33961781]; USO1 (IntAct/BioGRID) [PMID 28514442, 33961781]; UTRN (IntAct/BioGRID) [PMID 28514442, 33961781]; VHL (BioGRID) [PMID 35205757]; WDHD1 (IntAct/BioGRID) [PMID 28514442, 33961781].